SKP2
Homo sapiens, Harmonizome dataset Pathway Commons Protein-Protein Interactions

S-phase kinase-associated protein 2, E3 ubiquitin protein ligase. This gene encodes a member of the F-box protein family which is characterized by an approximately 40 amino acid motif, the F-box. The F-box proteins constitute one of the four subunits of ubiquitin protein ligase complex called SCFs (SKP1-cullin-F-box), which function in phosphorylation-dependent ubiquitination. The F-box proteins are divided into 3 classes: Fbws containing WD-40 domains, Fbls containing leucine-rich repeats, and Fbxs containing either different protein-protein interaction modules or no recognizable motifs. The protein encoded by this gene belongs to the Fbls class; in addition to an F-box, this protein contains 10 tandem leucine-rich repeats. This protein is an essential element of the cyclin A-CDK2 S-phase kinase. It specifically recognizes phosphorylated cyclin-dependent kinase inhibitor 1B (CDKN1B, also referred to as p27 or KIP1) predominantly in S phase and interacts with S-phase kinase-associated protein 1 (SKP1 or p19). In addition, this gene is established as a protooncogene causally involved in the pathogenesis of lymphomas. Alternative splicing of this gene generates three transcript variants encoding different isoforms. [provided by RefSeq, Jul 2011] (NCBI Entrez Gene Database, 6502)

Link: http://www.ncbi.nlm.nih.gov/gene/6502
Set type: interacting protein
Association: protein-protein associations from low-throughput or high-throughput protein-protein interaction data
Measurement: association by data aggregation

Genes (332):
AAR2, AARSD1, ACTR3, AFDN, AHNAK, AIP, AKT1, ALDH18A1, AMOTL1, ANAPC1, ANAPC2, ANAPC4, ANAPC5, ANAPC7, ANXA4, ANXA8, ANXA8L1, AR, ARF4, ASB2, ATM, BARD1, BRCA1, BRCA2, BSG,
BTBD1, BTBD2, BTBD9, BTG1, BTG2, BTRC, CA2, CACYBP, CAPZA2, CCNA1, CCNA2, CCNB1, CCNB2, CCND1, CCNE1, CCNE2, CCNG2, CCNJ, CCNO, CCNT1, CDC14B, CDC20, CDC23, CDC25C, CDC27,
CDC34, CDH1, CDK1, CDK13, CDK17, CDK2, CDK3, CDK5, CDK7, CDK9, CDKN1A, CDKN1B, CDKN1C, CDT1, CEBPA, CEP192, CEP97, CHKA, CKS1B, CKS2, CLPB, COPS2, COPS3, COPS4, COPS5,
COPS6, COPS7A, COPS7B, COPS8, COPS9, CORO1C, CPS1, CPVL, CRBN, CREBBP, CUL1, CUL2, CUL3, CUL4A, CUL4B, CUL5, CUL7, DCAF1, DCAF11, DCAF4, DCAF7, DDA1, DDB1, DDB2, DDX5,
DNAJB5, DTL, DUSP1, DYNC1H1, E2F1, ECD, EEF1A2, EFTUD2, EIF4A1, ELAVL1, ELF4, ELOC, EP300, ERCC8, ESPL1, EZR, FBXL16, FBXO11, FBXO17, FBXO22, FBXO44, FBXO7, FBXW8, FBXW9, FEM1B,
FKBP4, FKBP5, FKBPL, FOLR1, FOXO1, FOXO3, FZR1, GDI2, GMNN, GNAI2, GNB1, GNB2, GNB4, GOLGA2, GPS1, HNF4A, HNRNPA1, HNRNPA1L2, HNRNPU, HSP90AA1, HSP90AB1, IDE, IFI27, IMPDH2, ING3,
IQGAP1, JAK2, KCTD3, KIF24, KLHL13, KLHL15, KLHL18, KLHL20, KLHL22, KLHL24, KLHL42, KLHL8, KLHL9, KMT2A, KPNA1, KPNA5, KPNA6, LATS2, LETM1, LNX2, LONP1, LRR1, LRRC14, LRRC40, MAD1L1,
MAPK15, MAX, MISP, MLF1, MLF2, MNAT1, MOB1A, MPDZ, MRE11, MYB, MYBL2, MYC, NBN, NEDD8, NEXN, NLK, NSUN2, NUDCD3, ORC1, PALM2AKAP2, PALS1, PARD3, PATJ, PDLIM7, PFDN1,
PFDN5, PGK1, PHB1, PHGDH, PIM1, PKM, PKMYT1, PLOD1, PNMA2, PPIA, PPL, PPP1CA, PPP1R12A, PPP2R1A, PPP2R2A, PRPF8, PSMA1, PSMA2, PSMA3, PSMA4, PSMA5, PSMA6, PSMA7, PSMB1, PSMB10,
PSMB2, PSMB3, PSMB4, PSMB5, PSMB6, PSMB7, PSMB8, PSMB9, PSMC1, PSMC2, PSMC3, PSMC4, PSMC5, PSMC6, PSMD1, PSMD10, PSMD11, PSMD12, PSMD13, PSMD14, PSMD2, PSMD3, PSMD4, PSMD5, PSMD6,
PSMD7, PSMD8, PSMD9, PSME1, PSME2, PSME3, PSMF1, PTPN13, RAD50, RAG2, RASSF1, RB1, RBL1, RBL2, RBX1, RCN2, RND3, RNF41, RNF7, RRM2, RSU1, RUVBL1, RUVBL2, SAMHD1, SERPINB5,
SF3B3, SHKBP1, SIRT3, SIRT4, SIRT6, SKP1, SMAD4, SMAD7, SNRNP200, SNRNP40, SNRPB2, SP1, SPDYA, SPECC1, SPRR2A, SPRR2B, SPRR2E, SPTBN2, SSBP1, STAP1, STIP1, STUB1, STXBP4, SUGT1, SVIL,
TAL1, TCF3, TCOF1, TJP1, TMOD3, TOB1, TOR1AIP2, TP53, TRIM21, TRIM29, TUBB2A, TUBB6, TYMP, UBA1, UBB, UBC, UBD, UBE2D2, UCHL3, UFD1, URI1, USP13, USP18, USP9X, UTRN,
UXT, VHL, WEE1, YWHAB, YWHAH, YY1, ZYG11B
